Gene set: Ribonucleoprotein LSM domain
Species: Homo sapiens
Database: Harmonizome dataset InterPro Predicted Protein Domain Annotations
Link: https://www.ebi.ac.uk/interpro/entry/IPR001163
Set type: protein domain
Association: protein-protein domain associations by sequence similarity to domain signatures
Measurement: association by computational motif search

Genes (19):
LSM1, LSM10, LSM11, LSM2, LSM3, LSM4, LSM5, LSM6, LSM7, LSM8, NAA38, SNRPB, SNRPD1, SNRPD2, SNRPD3, SNRPE, SNRPF, SNRPG, SNRPN
